Organism: Homo sapiens
Source: Enrichr library CCLE Proteomics 2020
Set type: proteins with high abundance in a cell line or tissue by mass spectrometry
Resource: https://portals.broadinstitute.org/ccle

Genes (546):
ABCC5, ABHD11, ACADSB, ACSM3, ACTBL2, ACVR1B, ACY1, ADA, ADCY5, ADCY6, ADCY9, ADGRL2, ADIPOR2, AGFG1, AGRN, AIF1L, AKAP5, AKR1C1, AKR1C3, ALDH1A2, ALDH6A1, ALDH8A1, ALPG, ANGPTL2, ANK3,
ANKEF1, ANO9, ANXA11, ANXA4, AOC1, AP1B1, AP2A2, APBA2, APOL1, ARFGEF1, ARHGAP29, ARHGEF16, ARID5B, ARSA, ARSD, ARVCF, ASS1, ATP11A, ATRN, ATXN1L, B3GALT6, B3GNT2, B4GALNT3, B9D2, BCAM,
BCL2L12, BCR, BRD1, C1orf198, C1orf226, C1RL, C6orf132, CACNA1F, CAPS, CAPZA2, CAPZB, CARMIL1, CASKIN2, CASTOR2, CASZ1, CBX8, CCAR2, CCDC126, CCDC134, CCNE1, CD200, CD46, CD47, CD55, CD7,
CDC42BPG, CDC50A, CDC50B, CDH1, CDH24, CDK11A, CDK3, CDKN1A, CDKN2A, CDKN2AIP, CDR2L, CEMIP2, CEP15, CEP44, CGREF1, CHEK2, CHID1, CHKA, CHKB, CLCN2, CLDN3, CLDN4, CLDN6, CLN5, CLSTN1,
CNDP2, CNNM4, COL18A1, COL4A5, COQ7, COQ8B, CP, CPVL, CR1, CREB5, CREBRF, CSRP1, CXCR4, CYB561, CYB5R3, CYP4F11, CYP4F12, CYP4F22, CYTIP, DAB2IP, DAD1, DAPK1, DCDC2, DDX52, DENND5B,
DEPDC1B, DEPTOR, DIP2C, DLX6, DMAC2, DNAH1, DNAJC5, DNAL1, DNAL4, DNMT3B, DVL1, ECE1, EDEM2, EFHD1, EFNA1, EFNA5, EIF2AK3, EIF4E3, ELK4, EP300, EPB41L5, EPCAM, EPHX2, EPPK1, EPS8L1,
EPS8L2, ERBB2, ERICH1, ERMP1, ERVMER34-1, ESRP2, EVA1B, F11R, FABP3, FABP6, FAM110C, FAM193B, FAM89A, FARP1, FARP2, FBXW4, FGD4, FILIP1, FIS1, FITM2, FLRT3, FN3K, FOLR1, FRMD8, GALM,
GALNT11, GALNT3, GALT, GCA, GCC2, GDA, GDF15, GET1, GFOD1, GGA1, GGT1, GGT7, GJB1, GLB1L, GLUD2, GLUL, GNAI1, GNB4, GPRC5B, GRB7, GRHL2, GRHPR, GRK6, GSR, GSTA5,
GSTP1, GUK1, GYS1, HDHD5, HDLBP, HIBADH, HIC2, HID1, HM13, HMGCR, HNF1B, HNMT, HNRNPU, HOGA1, HOMER1, HOMER2, HSD3B1, HSPA12A, HSPA1L, HSPA2, HSPG2, IFI30, IFT74, IFT81, IFT88,
IGFBP3, IGLC2, IL17RA, IL18, IMPA2, INAVA, IPMK, ISCA1, ISYNA1, ITGB8, ITPKC, JAG2, JMJD8, JUND, KANK1, KAT7, KAZN, KDELR3, KDM1B, KDM4D, KIAA0513, KIAA1217, KIF21A, KIF21B, KLF5,
KLRG2, KMT2C, KRCC1, LAD1, LAMA5, LAMB1, LAMC1, LDHD, LDOC1, LENG9, LGALSL, LIMK2, LLGL2, LMAN2, LMTK3, LRFN3, LRG1, LRRC15, LRRC4B, LRRN4, LY6D, LZTS1, LZTS3, MAFK, MAMDC2,
MARCHF6, MARVELD3, MATN3, MBOAT1, MCAT, MDM2, MECOM, MED25, MEGF6, MERTK, MEST, MFAP3, MFAP5, MFF, MFHAS1, MGAT5, MGMT, MIDEAS, MINDY4, MLF1, MLLT3, MMAA, MOCS1, MPST, MSI1,
MTA3, MTM1, MTMR10, MUC1, MXRA8, MYH14, NAGS, NAPRT, NCALD, NDUFAF8, NID2, NIPSNAP1, NKIRAS2, NOS1, NOS1AP, NOXO1, NPAS2, NPR1, NR2C1, NR4A1, NRCAM, NUDT18, OLFM2, OPHN1, ORMDL3,
OTUD1, PACSIN1, PAPOLA, PAQR7, PAXIP1, PCBD1, PCYOX1, PDIA4, PDXK, PDZD2, PEDS1, PEF1, PEX11G, PGAP3, PGGHG, PGK2, PGR, PHC3, PHF8, PHLDA3, PHOSPHO1, PI4KA, PI4KAP2, PIAS3, PIEZO2,
PIK3CG, PKHD1L1, PLCB4, PLD3, PLEKHA6, PLEKHA7, PLIN4, PNKP, PNMA1, PPDPF, PPFIBP1, PPP1R12C, PPP1R13B, PPP1R9A, PRDM16, PRKCZ, PRMT9, PRR5, PRRX2, PRSS22, PRSS8, PRXL2A, PTGS1, PTK7, PTP4A1,
PTPRA, PUS7, PUSL1, QPRT, QSOX2, RAB11FIP4, RAB5B, RALGAPA2, RALGAPB, RAPGEF6, RASSF6, RASSF7, RBM47, RBMY1B, RBP4, RDH13, RFX2, RGP1, RHBDF2, RHPN2, RIMKLB, RIOX1, RNASET2, RNF8, ROBO2,
RPGRIP1L, RPP25L, RTKN, RTL6, RUNDC1, S100B, SALL1, SARDH, SCARA3, SCPEP1, SDF4, SECISBP2L, SELENOI, SEMA4D, SEMA4F, SEMA6A, SESTD1, SFXN2, SFXN5, SGSH, SH3BGRL2, SHKBP1, SHROOM2, SHROOM3, SIRAL2,
SLC20A2, SLC25A15, SLC27A3, SLC29A2, SLC35B3, SLC35F5, SLC36A4, SLC39A14, SLC39A7, SLC3A1, SLC3A2, SLC44A1, SLC44A3, SLC45A4, SLC50A1, SLC60A2, SLC7A5, SLC7A6, SLIT1, SNX19, SOD3, SORBS3, SOX5, SPAG1, SPINT1,
SPINT2, SPON1, SPRY1, SPRYD3, SQLE, SRGAP1, ST14, ST3GAL6, STK35, STX17, STX3, SUGCT, SUMF1, SUN2, SYNE2, SYNRG, TAF11, TALDO1, TBC1D8, TCF20, TCTN3, TES, TFAP2B, TFPI2, THSD1,
TIAM1, TIGD1, TINAGL1, TJP1, TLE1, TLE4, TLR7, TMBIM1, TMCC2, TMCC3, TMEM141, TMEM147, TMEM184B, TMEM260, TNFRSF10D, TNFRSF11B, TOR2A, TPPP3, TRABD, TRMU, TSPAN14, TST, TTC13, TTC21B, TTC7A,
TTN, TUT7, TXNDC16, UBBP4, UBN2, UGT1A3, UGT1A6, UPK1B, UPK3B, USP12, USP37, UXS1, VAV2, VCAN, VCF1, VPS54, VTCN1, VWA1, VWA5B2, WNK2, XIRP1, XPNPEP3, XRCC1, XYLT2, YEATS4,
YIPF2, YJU2B, ZBP1, ZBTB10, ZBTB24, ZBTB5, ZC3H10, ZDBF2, ZKSCAN5, ZNF264, ZNF324, ZNF444, ZNF445, ZNF446, ZNF518A, ZNF561, ZNF724, ZNF761, ZNF813, ZNF91, ZNG1B

Gene set: JHH1 LIVER TenPx34
